# positive regulation of cortisol secretion

Organism: Gallus gallus
Source: Gene Ontology annotations
Aspect: biological process
Evidence codes: IEA electronic annotation

Any process that activates or increases the frequency, rate or extent of the regulated release of cortisol from a cell.

Genes annotated directly (2):
- GAL (galanin and GMAP prepropeptide): involved in, IEA
- GHRL (ghrelin/obestatin prepropeptide): involved in, IEA

Identifier: GO:0051464
Synonyms: up regulation of cortisol secretion; up-regulation of cortisol secretion; upregulation of cortisol secretion
Parent terms: is a regulation of cortisol secretion; is a positive regulation of glucocorticoid secretion
Regulates: positively regulates cortisol secretion
